Gene set: short-term memory (GO:0007614)
Species: Drosophila melanogaster
Database: FlyEnrichr library GO Biological Process GeneRIF Predicted zscore
Set type: genes predicted for the term from their co-expression with genes already linked to it

Genes (76):
Act42A, AGO2, alpha-Spec, aop, Apc, Arf1, blanks, CG3251, cindr, cnk, cos, cpb, Cul2, Dark, dos, egr, emb, ena, frtz, fs(1)Yb, Ge-1, Hem, Hipk, Iswi, kibra,
Klp61F, Ku80, kuz, loco, mei-41, mon2, mop, mst, ncd, Nsun2, Nup214, Pak3, Pat1, Patj, Pi3K92E, pigs, Pngl, pnr, pnt, PPO3, Prosap, Pvr, Rab35, Rap1, RhoGAP18B,
Rip11, RNaseZ, robo1, Sara, scaf, scf, scra, Sec6, SMC1, Spc105R, spg, spi, Src42A, ssx, step, sti, Strica, Swip-1, Tbce, trio, ush, Vang, Vps13, wfs1, yata,
zfh1
